Disease: Mitochondrial Diseases
Species: Homo sapiens
Database: DisGeNET, all sources
UMLS: C0751651
Class: Disease or Syndrome

Score 0.3 or more (49):
- SCO1 (synthesis of cytochrome C oxidase 1)
- FOXRED1 (FAD dependent oxidoreductase domain containing 1)
- NUBPL (NUBP iron-sulfur cluster assembly factor, mitochondrial)
- POLG (DNA polymerase gamma, catalytic subunit)
- SURF1 (SURF1 cytochrome c oxidase assembly factor)
- SCO2 (synthesis of cytochrome C oxidase 2)
- SDHB (succinate dehydrogenase complex iron sulfur subunit B)
- BCS1L (BCS1 ubiquinol-cytochrome c reductase complex chaperone)
- NDUFA1 (NADH:ubiquinone oxidoreductase subunit A1)
- NDUFS4 (NADH:ubiquinone oxidoreductase subunit S4)
- TMEM70 (transmembrane protein 70)
- MGME1 (mitochondrial genome maintenance exonuclease 1)
- COX10 (cytochrome c oxidase assembly factor heme A:farnesyltransferase COX10)
- NDUFAF3 (NADH:ubiquinone oxidoreductase complex assembly factor 3)
- NDUFAF5 (NADH:ubiquinone oxidoreductase complex assembly factor 5)
- NDUFV1 (NADH:ubiquinone oxidoreductase core subunit V1)
- NDUFS8 (NADH:ubiquinone oxidoreductase core subunit S8)
- SOD2 (superoxide dismutase 2)
- NDUFAF4 (NADH:ubiquinone oxidoreductase complex assembly factor 4)
- NDUFAF1 (NADH:ubiquinone oxidoreductase complex assembly factor 1)
- TTC19 (tetratricopeptide repeat domain 19)
- COX4I1 (cytochrome c oxidase subunit 4I1)
- COX6B1 (cytochrome c oxidase subunit 6B1)
- COX15 (cytochrome c oxidase assembly factor COX15)
- MPV17 (mitochondrial inner membrane protein MPV17)
- NDUFA2 (NADH:ubiquinone oxidoreductase subunit A2)
- NDUFA8 (NADH:ubiquinone oxidoreductase subunit A8)
- NDUFA10 (NADH:ubiquinone oxidoreductase subunit A10)
- NDUFS1 (NADH:ubiquinone oxidoreductase core subunit S1)
- NDUFS2 (NADH:ubiquinone oxidoreductase core subunit S2)
- NDUFS3 (NADH:ubiquinone oxidoreductase core subunit S3)
- NDUFS5 (NADH:ubiquinone oxidoreductase subunit S5)
- NDUFS6 (NADH:ubiquinone oxidoreductase subunit S6)
- NDUFV3 (NADH:ubiquinone oxidoreductase subunit V3)
- NOS2 (nitric oxide synthase 2)
- SDHC (succinate dehydrogenase complex subunit C)
- SDHD (succinate dehydrogenase complex subunit D)
- UQCRB (ubiquinol-cytochrome c reductase binding protein)
- NOL3 (nucleolar protein 3)
- LRPPRC (leucine rich pentatricopeptide repeat containing)
- FASTKD2 (FASTK mitochondrial RNA regulator 2)
- NDUFA13 (NADH:ubiquinone oxidoreductase subunit A13)
- TACO1 (translational activator of cytochrome c oxidase I)
- SDHAF2 (succinate dehydrogenase complex assembly factor 2)
- COX4I2 (cytochrome c oxidase subunit 4I2)
- ATPAF2 (ATP synthase mitochondrial F1 complex assembly factor 2)
- NDUFA11 (NADH:ubiquinone oxidoreductase subunit A11)
- NDUFS7 (NADH:ubiquinone oxidoreductase core subunit S7)
- SDHAF1 (succinate dehydrogenase complex assembly factor 1)

Score 0.1 to 0.3 (29):
- UQCRFS1 (ubiquinol-cytochrome c reductase, Rieske iron-sulfur polypeptide 1)
- MT-ATP6 (mitochondrially encoded ATP synthase 6)
- TWNK (twinkle mtDNA helicase)
- MT-TL1 (mitochondrially encoded tRNA leucine 1 (UUA/G))
- OPA1 (OPA1 mitochondrial dynamin like GTPase)
- RRM2B (ribonucleotide reductase regulatory TP53 inducible subunit M2B)
- SLC25A4 (solute carrier family 25 member 4)
- YARS2 (tyrosyl-tRNA synthetase 2)
- GFER (growth factor, augmenter of liver regeneration)
- MT-CO2 (mitochondrially encoded cytochrome c oxidase II)
- MT-TK (mitochondrially encoded tRNA lysine)
- SPG7 (SPG7 matrix AAA peptidase subunit, paraplegin)
- ATP5F1D (ATP synthase F1 subunit delta)
- MT-TT (mitochondrially encoded tRNA threonine)
- TOP3A (DNA topoisomerase III alpha)
- TRMT10C (tRNA methyltransferase 10C, mitochondrial RNase P subunit)
- RMND1 (required for meiotic nuclear division 1 homolog)
- TMEM126B (transmembrane protein 126B)
- GFM2 (GTP dependent ribosome recycling factor mitochondrial GFM2)
- MT-ND4 (mitochondrially encoded NADH dehydrogenase 4)
- MT-ND5 (mitochondrially encoded NADH dehydrogenase 5)
- MT-TE (mitochondrially encoded tRNA glutamic acid)
- MT-TL2 (mitochondrially encoded tRNA leucine 2 (CUN))
- NDUFA6 (NADH:ubiquinone oxidoreductase subunit A6)
- OXA1L (OXA1L mitochondrial inner membrane insertase)
- GDF15 (growth differentiation factor 15)
- FGF21 (fibroblast growth factor 21)
- COQ8A (coenzyme Q8A)
- SMDT1 (single-pass membrane protein with aspartate rich tail 1)

Score below 0.1, mostly text-mined (205):
FXN TYMP CHMP1B COX8A CPOX TFPI COX5A PPARGC1A VARS2 SARDH MT-CYB MT-ND3 SORD TK2 AIFM1 LONP1 MFN2 DNM1L SDS POLG2 TRIT1 MRPS22 ISCA2 ACTB APRT
ATP5F1E C1QBP MTOR MFAP1 MT-ND1 MT-TF NDUFB8 NPTX2 ROS1 TXNRD1 CLPP HSD17B6 FARS2 PRPF6 FBXL4 PPA2 NFU1 COQ4 SLC39A8 SLC25A46 PPARGC1B RNASEH1 CHCHD10 NAT1 ABCB7
ACACA ACOX1 ACTC1 ALB ALDH2 SLC25A6 ARSA ASIP ASPA BCL2A1 C3 CACNA1A SLC25A20 CASP3 CDK5 COL4A1 CPT2 CRYZ CS CSF2 DHX9 DGUOK DMPK DPYD DTNA
E2F1 E4F1 EHHADH FOXO1 FLNC FOLR1 FOLR2 NR5A1 GABPA GARS1 GBE1 GGT1 GPX1 HSD17B10 HDAC1 HMGCL HMOX1 HSPA9 HSPB1 HSPB2 HTC2 KARS1 TNPO1 LAMC2 MB
CD200 ABCC1 MT1E MT-ATP8 MTTP RNR2 MT-TW MYH7 NDUFB3 NEFL NFE2L2 NOTCH3 NRF1 OTC PRKN PAX6 PDHA1 SERPINA1 PLP1 PPA1 PRKCD MAPK7 PSG1 PSG2 PSG7
RPS6KB1 SCN1A SDHA SOAT1 SUPV3L1 TAFAZZIN TFAM TGM2 TNF TTR UCP2 WFS1 XK MTERF1 EIF2S3 HSPB3 ATG5 MYOT TSFM WARS2 TIMM17A FASTK AFG3L2 LDB3 NLRP1
NMNAT2 SIRT3 SIRT1 BRD4 ISCU MTO1 MRPS28 ACAD9 A1CF PNPLA8 MRPS2 CHCHD2 GDAP1 NDUFB11 APTX MSTO1 MFN1 IARS2 MFF COQ9 RARS2 RPTOR ELAC2 METTL17 MARCKSL1
MAPKAP1 WLS PUS1 ROPN1L COA8 SERAC1 GFM1 LYRM7 MTRFR NDUFAF2 OPN4 SFXN4 CANT1 MICOS13 PPTC7 AFG2A IBA57 CERS6 ASPM RNASEH1P1 SLC25A42 COX18 MIR195 PSG8 GGTLC5P
GGTLC3 GGT2P GGTLC4P PET117 MTCO2P12
